PMC7662933 F3
Homo sapiens, Enrichr library PFOCR Pathways 2023

Study: PMC7662933
Set type: genes read from a pathway figure of a published paper
Resource: https://pfocr.wikipathways.org/

Genes (15):
ELK1, ERBB2, ERBB3, ERBB4, FOS, FYN, GRB2, MTOR, NRG1, NRG2, NRG3, NRG4, PDK1, PLP2, SRC
